PMC9482747-12890 2022 2154 MOESM1 ESM.docx-0-ABL1 ABL1
Homo sapiens, Enrichr library Rummagene kinases

Study: PMC9482747
Set type: gene sets mined from supplementary tables of open-access papers
Resource: https://rummagene.com/

Genes (286):
ACVR1B ACVR2A AJUBA AKT1 AKT2 ALK AMER1 ANTXR1 APC AR ARAF ARHGAP35 ARID1A ARID1B ARID2 ARID5B ASXL1 ATM ATR ATRX AURKA AXIN1 AXIN2 AXL B2M
B4GALT3 BAP1 BCL2L11 BCOR BCORL1 BLM BORCS8 BORCS8-MEF2B BRAF BRCA1 BRCA2 BRIP1 BTK CARD11 CASP8 CBFB CBL CCN6 CCND1 CCNE1 CD79A CD79B CDC73 CDH1 CDK12
CDK4 CDK6 CDKN1A CDKN1B CDKN2A CDKN2B CDKN2C CEBPA CHEK2 CIC CREBBP CRLF2 CSF1R CTCF CTNNB1 CYLD DAXX DDR2 DEPDC5 DERL3 DNMT1 DNMT3A DOT1L DPYD E2F3
EGR3 EIF4A2 ELF3 EMSY EP300 EPHA3 EPHB6 EPPK1 ERBB2 ERBB4 ERCC2 ERG EZH2 F2 F5 FANCA FANCC FANCD2 FANCE FANCF FANCG FANCL FBXW7 FGF10 FGF14
FGF19 FGF23 FGF3 FGF4 FGF6 FGFR1 FGFR2 FGFR3 FIP1L1 FLT1 FLT3 FLT4 FOXA1 FOXA2 FOXL2 FUBP1 FZR1 GATA1 GATA2 GATA3 GNA11 GNA13 GNAQ GNAS GSK3B
H1-2 H2BC5 H3-3A H3-5 H3C13 H3C14 H3C15 H3C2 HGF HNF1A HRAS IDH1 IDH2 IKZF1 IL7R IRF3 JAK1 JAK2 JAK3 JUN KAT6A KCNH2 KDM5A KDM5C KDM6A
KDR KIT KLF4 KLHL6 KMT2B KMT2C KMT2D KRAS LIFR LMO1 LRRFIP2 LRRK2 MAGI1 MAP2K1 MAP2K2 MAP2K4 MAP3K1 MAPK8IP1 MDM2 MDM4 MECOM MED12 MEF2B MEN1 MET
MLH1 MPL MRPL36 MSH2 MSH6 MTOR MUTYH MYCL MYCLP1 MYCN MYD88 NAV3 NCOA3 NCOR1 NF1 NF2 NFE2L2 NFKBIA NKX2-1 NOTCH1 NOTCH2 NPM1 NPRL2 NRAS NSD1
NTRK2 NUP93 PALB2 PAX5 PBRM1 PCBP1 PDGFRA PDK1 PDPK1 PDPK2P PHF6 PIK3CA PIK3CG PIK3R1 PIK3R2 POLQ PPP2R1A PRDM1 PRX PTCH1 PTEN PTPN11 RAD21 RAD50 RAD51
RB1 RET RNF2 RNF43 ROS1 RPL22 RPL5 RUNX1 SETBP1 SETD2 SF3B1 SIN3A SKP2 SLTM SMAD2 SMAD4 SMARCA4 SMARCB1 SMC1A SMC3 SMO SMOX SOCS1 SOX17 SOX9
SPEN SPOP SRSF2 STAG2 STAT4 STK11 SUFU TAF1 TAF1L TBL1XR1 TBX3 TENT5C TERT TET2 TGFBR2 TLR4 TNFAIP3 TNFRSF14 TP53 TPMT TRAF7 TSC1 TSC2 TSHR TSHZ2
TSHZ3 U2AF1 UBE2H USP9X VEGFA VEZF1 VHL WT1 XPO1 ZNF217 ZNF703
